Gene list: Methemoglobinemia
Species: Homo sapiens
Database: Harmonizome dataset DisGeNET Gene-Disease Associations
Link: https://www.disgenet.org/browser/0/1/0/C0025637
Set type: disease
Association: gene-disease associations curated from genetic association studies
Measurement: genetic association by data aggregation from genome-wide association and other genetic association studies

Genes (13):
APRT, CYB5A, CYB5R3, CYP1A2, DIAPH1, DIPK2A, DLD, G6PC1, G6PD, HBA1, HBB, HBG2, MFAP1
